Compound: PD090966
Species: Homo sapiens
Database: Probes & Drugs

Targets (4):
- DRD1 (dopamine receptor D1): biochemical pActivity 5.54
- DRD2 (dopamine receptor D2): cellular pActivity 7.38
- DRD3 (dopamine receptor D3): biochemical pActivity 9.7; cellular pActivity 8.74
- DRD4 (dopamine receptor D4): cellular pActivity 8.37
